Organism: Homo sapiens
Source: Enrichr library BioPlex 2017
Set type: proteins that physically interact with the named protein or belong to its complex
Resource: http://bioplex.hms.harvard.edu/

Genes (10):
CCDC22 COMMD1 COMMD10 COMMD2 COMMD4 COMMD6 COMMD3 VPS29 DENND10 COMMD8

Gene list: COMMD5
